# Organophosphate Catabolic Process (GO:0046434)

Organism: Homo sapiens
Source: Enrichr library GO Biological Process 2026
Set type: genes annotated to a Gene Ontology biological process
Resource: http://www.geneontology.org/

Genes (16):
- GALM (galactose mutarotase)
- GALK1 (galactokinase 1)
- NUDT15 (nudix hydrolase 15)
- PDXP (pyridoxal phosphatase)
- PNLIPRP2 (pancreatic lipase related protein 2 (gene/pseudogene))
- GALE (UDP-galactose-4-epimerase)
- APOA2 (apolipoprotein A2)
- PGM1 (phosphoglucomutase 1)
- PON1 (paraoxonase 1)
- GALT (galactose-1-phosphate uridylyltransferase)
- PLD1 (phospholipase D1)
- ENPP2 (ectonucleotide pyrophosphatase/phosphodiesterase 2)
- LIPG (lipase G, endothelial type)
- ABHD12 (abhydrolase domain containing 12, lysophospholipase)
- ANGPTL3 (angiopoietin like 3)
- PLD2 (phospholipase D2)
